Phenotype: nutrient uptake: decreased (thiamine(1+))
Species: Saccharomyces cerevisiae S288C
Database: Saccharomyces Genome Database phenotype annotations
Parent terms: is a nutrient uptake: decreased

Genes whose perturbation gives this phenotype (1):
- THI7 (thiamine transporter THI7): null, classical genetics PMID:9358046; unspecified, classical genetics PMID:9358046; null, classical genetics PMID:9235906; 1 more
